# chemical compound accumulation: decreased (methylammonium)

Organism: Saccharomyces cerevisiae S288C
Source: Saccharomyces Genome Database phenotype annotations

Genes whose perturbation gives this phenotype (3):
- HAL5 (protein kinase HAL5): overexpression, classical genetics, indicator of membrane depolarization PMID:10207057
- PDR18 (ATP-binding cassette multidrug transporter PDR18): null, classical genetics, indicates lower plasma membrane potential PMID:21831043
- PTK2 (protein kinase PTK2): null, classical genetics, reduction in the average cellular uptake of methylammonium ions relative to wt cells PMID:38053573

Parent terms: is a chemical compound accumulation: decreased
